# telomere maintenance via telomerase

Organism: Bos taurus
Source: Gene Ontology annotations
Aspect: biological process
Evidence codes: IBA biological aspect of ancestor; IEA electronic annotation; ISS sequence or structural similarity

The maintenance of proper telomeric length by the addition of telomeric repeats by telomerase.

Genes annotated directly (5):
- NHP2 (NHP2 ribonucleoprotein): involved in, ISS; IEA
- RAD50 (RAD50 double strand break repair protein): involved in, IBA; IEA
- TERT (telomerase reverse transcriptase): involved in, IEA; ISS; IBA
- PTGES3 (prostaglandin E synthase 3): involved in, IBA
- WRAP53 (WD repeat containing antisense to TP53): involved in, IEA; ISS

Genes annotated directly: involved in, IEA (6):
- ACD (ACD shelterin complex subunit and telomerase recruitment factor)
- GAR1 (GAR1 ribonucleoprotein)
- HMBOX1 (homeobox containing 1)
- POT1 (protection of telomeres 1)
- TEP1 (telomerase associated protein 1)
- XRCC5 (X-ray repair cross complementing 5)

Complexes and other annotated entities (1):
- lncRNA (ENSBTAG00000068924.1): involved in, IEA

Identifier: GO:0007004
Synonyms: telomerase-dependent telomere maintenance
Parent terms: is a RNA-templated DNA biosynthetic process; is a telomere maintenance via telomere lengthening
